# regulation of myofibroblast contraction

Organism: Rattus norvegicus
Source: Gene Ontology annotations
Aspect: biological process
Evidence codes: ISO sequence orthology; ISS sequence or structural similarity

Any process that modulates the frequency, rate or extent of myofibroblast contraction.

Genes annotated directly (1):
- Pdpn (podoplanin): involved in, ISS; ISO

Further genes annotated to more specific terms (2):
Ptger3, Zeb2

Identifier: GO:1904328
Synonyms: regulation of MF contraction; regulation of MFB contraction
Parent terms: is a regulation of actin filament-based movement
Regulates: regulates myofibroblast contraction
Child terms with annotated genes: positive regulation of myofibroblast contraction (2)
